RFC4 (Homo sapiens): relations recorded in MSigDB transcription factor motif sets

RFC4 has its expression controlled by E4F1; ELK1; GABPA; GABPB2.